Organism: Homo sapiens
Source: Gene Ontology annotations
Aspect: biological process
Evidence codes: ISS sequence or structural similarity

Genes annotated directly (2):
- RHOA (ras homolog family member A): involved in, ISS
- RHOC (ras homolog family member C): involved in, ISS

GO term: skeletal muscle satellite cell migration
The orderly movement of a skeletal muscle satellite cell from one site to another. Migration of these cells is a key step in the process of growth and repair of skeletal muscle cells.
Identifier: GO:1902766
Parent terms: is a cell migration
